FOS::JUN
Homo sapiens, Harmonizome dataset JASPAR Predicted Human Transcription Factor Targets 2025

Link: https://jaspar.elixir.no/matrix/MA1126.2
Set type: transcription factor
Association: target gene-transcription factor associations predicted using known transcription factor binding site motifs
Measurement: association by computational motif search

Genes (2500):
H4C15 AKAP17A H3C7 RUNDC3B H2AC11 AKR1C1 ZKSCAN3 FAM25G OPN1MW3 ACTBL2 RGL4 RNASE1 ZNF679 COX8A PDE4C GTF2IRD1 SLC22A7 DMTF1 MIURF PPP2R3B RBM3 ASDURF LRRC28 PRR20E XAGE1A
LBP BPY2C GYG2 OR14A2 PCNX4 SLC38A1 RNF148 FCGR1A RELA SOAT1 OR2T5 FBF1 RGPD1 SLC61A1 DNAJC10 PMPCB CD22 TMEM247 EID3 CYP4F11 SPSB2 CABP5 ENTHD1 RNASE7 OR7D2
RBM14-RBM4 CCL5 GAPDHS ABCC2 GABARAPL1 PRPS1L1 CRLF2 VPS72 WBP2NL KRTAP6-3 ANGEL1 ARL17B SELENOP PLPP6 OR6K3 WDPCP GIMAP1 GIMAP1-GIMAP5 DKK4 SNX10 PRAMEF26 RNF138 MMP12 SERPINA6 AMOTL1
PTRH2 MRLN KCTD11 RASSF8 NLRP2B MCM7 RPS27 ARMCX5-GPRASP2 GSTO2 GTPBP6 CENPS-CORT PNKD TFEC DLC1 SPATA31D4 SPATA31D3 HNRNPCL4 CD300E PBX1 ZNF234 CSF1 RBAK-RBAKDN KLC3 IL3RA NDRG4
OR11H7 RPS24 CLEC6A RGPD3 NPIPA8 CYP3A7-CYP3A51P NRXN1 ZNF547 MAGEL2 PDCD1LG2 GPR3 RFX1 IQCF1 ZC2HC1B SOCS4 CHGA NLRP4 RSL24D1 MAGOHB IBSP NLRP1 CCRL2 DUSP28 PADI1 TMIGD3
DUT-AS1 OGT ATAT1 FCRL6 CEP295NL MRPL37 CSNK1G3 SLC38A8 POGLUT1 OTOL1 ZNF185 MICALL1 LMTK2 PRPF38B GPD2 PPM1B FFAR3 FKBP2 PSMB11 HKDC1 LELP1 CYB5B SYT14 ADH7 MFAP4
LPXN CRIPTO3 GBP7 LRIF1 DIO2 STAM C2CD5 ZNF146 CEACAM21 DEFB103B MMACHC LRRC53 SFTPA2 KLKB1 NPRL2 TEX35 GTF2IRD2B GPR87 ERCC1 FAM107B ITPKC SND1 SPDYE1 GAGE12B TEKT5
DNAI7 SLMAP SLC35B3 NOLC1 ZNF24 OR10H4 ARSG VTA1 BPNT1 OR11H6 PTPRU TMEM92 OR4K15 CCDC152 TRIM54 C1QTNF1 FABP9 ARHGAP9 TTC23 SEMA4B IFNK ISCA1 STATH KIR2DL4 CLEC3A
OSGIN2 CEMIP2 ACR FAM81B CHURC1-FNTB PMEL CHAMP1 SNRPA PGC FZR1 DIDO1 DTX2 SLC6A18 SERPINB5 SERPINA9 PRAMEF15 GALNT15 KRTAP5-11 EMC10 GARIN5A HECA NT5C1B-RDH14 TMEM144 NUP35 OR2T6
DISP1 SSU72L2 SSU72L1 SSU72L4 CCDC70 GZMB TMEM150B NRBF2 ROPN1B UBC DNPEP TBC1D26 FGF13 ASMT MOGAT1 ZNF606-AS1 CACNA1D RBPJ IFNA6 NANOS3 FUCA2 PCED1B SLC19A1 DUSP12 P2RX7
EXOG CHD1L SNAPC5 PFKFB2 VIT MYZAP RPS3 UGGT2 ASB15 KRTAP5-7 SLC22A10 ACOX3 SPNS1 LOC100996750 SCARA5 HSPB3 ZNG1F LYST SGK3 ARL14EPL MAPRE1 GNRH1 CYB5R2 TMEM39A ATG101
N4BP3 CDH6 PRAMEF6 SLC9A8 POLR2J3 LRRC74A SMR3B TMEM219 TM9SF4 VPREB1 GCLC SERPINA2 DDI2 LRRC2 TOM1L1 OTULIN-DT OSBPL10 COX7B2 VEPH1 EMP1 TCEAL7 ISX SCGB1D4 FSHB FRMPD2
MAGEB5 GLIS3 CDCA4 LILRA6 TAS2R4 DDX18 PITRM1 UBE2E3 UGT2B28 GALR3 TIMM50 PECAM1 UTS2 TRIM6-TRIM34 BTNL3 UBE2NL OR10A4 CAPN2 OR2B3 AREG KCTD18 PYDC5 OR5AS1 TMEM265 CPNE8
MRPL55 OR8B4 OR4D6 TRAPPC6A OR4F17 MYH15 CDK5RAP3 TAS2R42 SLC22A14 FSCB SYNGAP1 ADIPOR2 TINAGL1 ANXA8L1 SNX29 NPIPB2 ZNF713 TECPR2 CINP PRR23D2 TRIM40 CBLL1 P2RY8 TIMM10B ARFIP2
SPDYE2 KRTAP22-2 LRRC8C-DT NTS DGKB MGP NEU2 GALP LRRCC1 COPS3 SIDT1 SOFU1 ZNF891 ZNF10 CLDN2 STMN4 FPR2 IL36G TEX44 CNKSR2 HLA-G IQCJ CDSN LYSMD3 NR5A2
MRGPRX4 ZNF613 ETFRF1 SPDYE2B SLC10A5 SLAMF9 IL22RA2 VRK2 CBY2 OR9H1 PIGA SLC38A3 HTR3B ZG16 PRDX5 TINAG TIMM10 SPACA7 TULP2 PBDC1 KRT17 HLA-DQA1 PILRA AGAP4 NPIPA2
FMO4 ZBED1 DHRSX CRK KCNA2 OR12D3 DCBLD1 SMIM20 TPRA1 OR13C2 EIF5AL1 SMPD1 DESI2 CYLC2 TET1 SCYGR10 LCA5 CEACAM1 GOLGA8Q TAC4 BAX SLC25A15 TXN2 NLRP2 SCYGR2
VPS25 USP8 DPEP1 GBP5 PATE3 MRPS35 TMPRSS4 PGAP1 SLC15A5 SH3GL2 COLEC10 GPR149 CPA4 SPATA31G1 MRPS16 NDUFA2 HTR3D IGSF23 KRTAP13-3 CHI3L1 GGA2 BMAL1 SLTM SETD4 HRNR
PI15 ARHGAP33 KLF9 TINCR AURKB ETDC TMEM67 SPRR1B CELF5 ACVRL1 EFCAB13 OR4K14 RNASE12 OR4M2B PORCN ARPIN-AP3S2 STT3A COPS5 CADPS TTC12 UTP3 LETM2 DDX46 PLPBP ASL
ITIH2 BPIFA2 NBPF19 SYNE2 OR8K3 RHOD USP25 TELO2 SAA2 ALKBH7 DMD RGS18 CORO7-PAM16 EDDM3B MRPS23 OLR1 ATAD1 BORCS7 NLRC4 PDE8B LAMB4 GLIPR1 FAM110B CCDC187 SRFBP1
RERGL CNEP1R1 SYDE1 PSKH1 SLC71A2 OR4A5 KIF20B SLC30A3 SDHAF4 P2RY12 TMC7 IL9R CCAR1 NUP214 MAGT1 TXNDC2 SLC25A16 OR4A16 PSMG3 URAD RNF125 IL1RN VCX3B DDA1 CDC42EP5
GET4 DAND5 ZNF562 ELOVL5 RNF7 NPIPA5 CSF1R AHCYL1 RNF44 CFAP44 DDHD2 ZXDB ZBTB21 KRTAP19-5 TAC1 HPS5 IRF2-DT DDX10 OTUB2 ZFYVE26 TPRX2 TEAD1 NME1 SULT1C4 ENKUR
PAEP TRMT10A SPATA31H1 EMILIN2 PLEKHG4 ZC3H3 TMEM156 CD109 RRP1B TET2 NAT8 WFDC3 DNTTIP1 ABCG1 POT1 CNOT6 TAF11L11 KRTAP4-9 RNF182 TRAPPC3L ZNF705A OR10R2 TNIP1 CDC73 ERI1
CLK4 RBM23 PRAMEF11 OR6K6 ATF7IP2 DOP1B LY6K ADAM30 CHCHD2 NOX3 STEAP1B STS SMCO2 ARMCX1 IL17F RUNX2 PRC1 VPS37B MMAB SLC25A36 MYT1L OR51E2 OR51C1 SPRR3 CCDC149
PRAMEF9 IQCF5 BPIFA3 GREM2 FAAP20 SRPX2 CARD16 PTPMT1 MVK ARID1B CMTR1 OR10G7 POU5F1B PLP2 CDK10 ZNF630 YIPF1 WDR12 NBEAL1 CHST7 CLCA2 DCUN1D1 C1D KLF18 CLEC2D
IL20 TBC1D3G BBC3 RAET1E BIRC2 TGIF1 MROH7 RAB43 TCL1A RPA3 CXXC1 MAPRE2 TIMP1 TEX13D TAFA2 PTHLH ECM1 LTN1 NPS SPANXN1 IPO5 LRRN4CL ZNF165 SSU72 GKN1
PTS KIR2DS4 P2RY10 KRTAP4-8 FAM90A1 BBOX1 KLC1 PEF1 DEFB135 RPL39L PTPN11 CCL20 TEDDM1 MMP25 FOSB SEC61A1 SLC25A52 DHX34 GTF2H2C ACMSD UBE2B APOC3 OR8G3 CLTC SSBP1
ADGRG3 TBC1D32 SPEM2 CPM FUT2 OR10X1 FXYD2 PRAMEF4 SAXO5 CSNK2B TTK OR8J1 SLC35G2 BLOC1S3 GARIN1B ADAMTS13 NFKBIL1 TSPYL6 OR5AR1 VSIG2 ABI2 HLA-DQB2 H3-3B ZNF25 LNC-LBCS
SMIM10 EDC3 CFH MCM10 FER1L6 CEP95 FAM236C RHOJ ATP5MC1 ZNF317 FBXW8 CPNE5 OR51A2 TNFSF13B BCO2 SNAP25 SYNPO2L ELOF1 GTF2I LGSN ZC3HAV1 SNAP47 OPALIN ABCB4 CHMP4B
HMGXB3 RIPK1 LGALS12 SIAH1 ZNF22 OR5L1 GUCA1C ZNF512 MRPL33 PLB1 CSDE1 MLLT11 PRDM9 IFTAP YAE1 ITPRIPL1 SPATA7 ZNF429 ZNF473 REXO2 BBS7 DRC8 NLRP8 RBM25 PRRG4
HTR3E HHIPL2 ETDB TRAPPC8 GSG1 ZFP91 ZSCAN4 HPX PIK3CG AADACL3 OR52J3 AMZ1 RNF11 CELA2B IARS1 REG3A CNRIP1 GDNF CPNE9 UGT2B11 MS4A4E GOLGA6L2 CRISP2 TMEM272 PCDHGC5
CYP4B1 THAP3 RIMBP2 VKORC1L1 FGF1 CEACAM20 CLCF1 CA1 CCDC22 CBR3 PRNP SNX27 PRAMEF20 MTPN TEK PLEKHM2 OR13C5 RAD17 S100A11 HBZ HSFY1 PRKCB PCDHB15 RPP21 MTRF1L
RGS9BP SLC10A2 ANKRD42-DT CCDC160 SYS1 OR4N4 OR4N4C ACTL7B CLEC1B IL26 FAH HSD17B3 FKBP15 ANKFN1 TRIM64C MSANTD4 ADAMDEC1 UPP1 IQCJ-SCHIP1 NUCKS1 ZNF41 ZNF714 ODF2 CPNE6 CDH19
KIF5A TRMU ICA1 IFNA7 CD200R1 GPX8 PLA2G4B ZNF711 PSMA6 AP2B1 GLO1 RNF151 ADGRE2 SRI MMP7 GALNTL6 SPINT4 PTH1R SETD7 BNIP3L NHERF2 SELENOF ABCC1 ZFAND2B DYNC2I1
GPRIN1 PRR5L TTR GOLGA8T GOLGA8N GOLGA8J NWD1 FGF7 TAF11L7 XAGE5 CEACAM6 ASCL4 NAB1 TBC1D3I AIG1 CLEC7A SLC25A21 HGD PP2D1 RUSC2 WDR7 LIMS3 SPX TMPRSS11F MYH10
EVI2B APBB3 SLC35A4 OR2C1 USP50 GPAT2 TSR2 CUZD1 APOBEC2 CHEK1 OR5D14 TAL2 OR2J3 LRRC43 NCR1 ANXA10 OR52B2 ZNF596 SGCD SYAP1 NMBR MX1 TNMD OR10G8 ARHGEF6
ANXA13 LGI1 GATC TRIAP1 ELK4 CSRNP3 CNPY3 OR9I1 TNFSF11 OR1M1 LINC02268 ZNF674 TPST1 SPMIP10 BPGM SLC25A23 BET1 FAR1 OR10A6 EEF1AKMT3 GPR160 BDNF SIDT2 PSMC6 GABRR3
EMCN SPATA32 CLDN18 COX4I2 SULT1A1 EHF FABP3 SASH1 CRHBP ST18 ANKRD20A1 PIKFYVE EREG LIMS1 ZNF226 CECR2 NLRX1 TRIM38 KRTAP19-1 NCAN ARL14 CLDN12 ATP7A PGK1 NOL10
NRBP1 CYB561D2 APOA5 SPATA31A3 BMP15 SCYGR5 ANO3 EFCAB10 ADCYAP1 NANOS2 GTPBP1 NXF1 DSCAM IRAK3 OR4F15 UBA5 OSTN RAB19 BSND KRTAP2-2 ZAN LIPN SNX15 VWA2 LCP2
FHAD1 ANKRA2 KIR3DL3 SPATA31D1 OR2I1 FUBP3 BEST4 JCHAIN DNAJC5 LY6G6F MZB1 ST3GAL4 MAGEB6B TYRO3 HYAL4 HBG2 UGT1A8 KGD4 STK11IP LMOD2 RAP1B MS4A5 OR8U3 MAGEA8 ZFY
SLC25A41 OR1B1 SIRT2 LSM14A SEM1 EHBP1 ZNF614 MIA LGALS14 OR52N4 FAM209B DDX42 SPATS2 HRC CAMLG CWF19L1 KPRP ZNF197 RPL36 VXN ZNF658 S100A7 KRTAP12-2 KRT33B MYH1
TMEM270 TRHDE OR5K4 PACRG SELENOI NOMO3 NOMO1 BASP1 UNC45B OR2T11 ATP2C1 MCMDC2 PDPK1 PPT1 GOLGA6L22 GOLGA6L25 GABARAP ELF5 DCTN4 SLC22A24 MYRFL SCEL FSTL5 KRTAP6-2 OR51G1
EPS8 GNPDA1 QTRT1 FMC1-LUC7L2 CCT2 KRTAP4-5 ADPGK GLYCTK LIPG SAMD9L DHDDS VCY1B STON1-GTF2A1L HERC6 SMOX TRIM10 TIPARP OR5B2 POSTN PCDHA6 ABRAXAS2 LRRC61 SSU72L5 ITIH4 FAM240B
DEFB108B THSD4 MYH16 MPP2 IREB2 ZNF490 CCR1 AK4 AZIN2 DUSP13B KXD1 DEFB136 RPTOR SPDYE6 POTEF PRX SPATA45 ADIG DEFB104B PLOD2 TAS2R3 LUM MUC21 ZNF83 MPZ
VCX MRAS AZU1 AGTR2 GRAMD1C RIPK2 TMEM52B TTF2 TGFB2 SLC31A1 TEX36 ARHGEF15 PRELP CIITA PGM1 GPR65 CLIC5 LTA MDFIC MT1HL1 RBM44 BTBD8 PLIN4 FRMD8 AGXT2
LGALS3 FLYWCH1 PM20D1 FOXK2 TCP10L LIPH ZNF506 RPEL1 KLRK1 MGAM LIPK HAX1 DAG1 SPMIP11 VEGFD NFIA SYNGR2 CCDC170 NEDD9 SEC14L6 RPS6KB2 OR14L1 ZNF761 RPS26 HLA-DQA2
REM1 CLDN8 NELFCD CCDC9 MGAM2 NCKAP1L ZNF19 PARS2 FAM3D RAB42 CCDC39 GABRA5 KCNN4 CTR9 SLC24A4 TOMM40 SLC17A2 SULT4A1 AGA-DT CCL17 AGAP6 RPL3L TOM1 PRSS54 GINS3
TSPAN16 PRTN3 ZFYVE16 ATP9B SRRM5 TCEANC DYNLT4 H3C13 ADNP2 PKN1 OR6A2 HSFX2 RND3 CTRB1 TMEM209 CCM2 UBQLN3 HAUS5 TLR4 NME1-NME2 TSC1 IGFL1 SLC9A1 DYNLT3 ARSI
DNM3 RANBP6 MTTP KRTAP9-2 CLSTN2 NUF2 SYP TDRD3 FGB LARP7 LYRM9 H2AB2 C3AR1 UGT2B15 XAF1 VASP CD84 TAGLN2 SERPINE1 RCVRN SNRNP200 ABCA12 FMR1NB MOV10L1 RNF166
CTU2 PCDHA9 DUSP14 HSBP1 ACP2 AKR1E2 PDE7A BABAM2 SERPINA12 CLU SARAF PHF24 CDC5L SPDYE8 EML4 ACSF3 COLGALT1 MAP3K10 GTF2H1 DGCR6L GLT6D1 WSB1 SPATA19 KIAA0408 SDC2
FHL5 HAPLN1 SRD5A3 QRSL1 RTN4IP1 TRIM9 TVP23C-CDRT4 CTAGE8 GPR35 HTR3A SBSN FMO5 PDHA1 HABP2 CCL8 CYTH4 PRSS23 CRKL TEX264 FKBP1C SLC41A2 LEKR1 TMSB4X PCDHB6 SOCS5
NEK1 MS4A7 MS4A14 ZNF675 RPRD1A EQTN KRTAP9-8 OR51Q1 CCNI PIDD1 IL31RA OR4K5 PCDH17 ZNF623 OVCH2 UGT2B10 GPR42 DPEP2NB ZNF705G MAGEB2 TMT1B PCNP LONP1 RLF RTF1
SCPPPQ1 TM4SF19 PINX1 HADH VAMP7 GLMN AASDH CDKL1 TFAP2B RALGAPA1 OR8B3 ZNF765 OR4C46 FAM187B BDKRB1 SLC2A14 JAK2 GARIN5B ZNF548 MMGT1 SLC9A7 OR5BS1 CCN4 PIK3C2G CASP1
TGIF2LY TGIF2LX ARSH DCTN3 IQCK KRTAP10-11 ABCF3 IL23A CAPZA3 PLCZ1 TMEM128 DEFB130A DEFB130B OR56B1 STK38L IFNA2 SERPINB8 RNPEPL1 PXDNL TRA2A BPIFC OR4C6 SLC9B1 CHEK2 TPBG
GOLGA8R GOLGA8O PKIB SERINC1 ADH1B AVEN CDKL3 SPATA12 FOXA1 FAM184A DNASE1L3 MRPL13 DDC TCP11 IL19 LIAS RPL9 TRMT9B ALLC TIPRL CASP14 GALNT11 RAB11FIP3 IGBP1 GOLGA6L10
KRTAP9-3 PXYLP1 LCE3B AKT1S1 DAW1 CLTB RRN3 KRTAP4-11 MAFG RPN2 PHLPP1 DHCR7 INF2 FLACC1 PABPC1L2A KRTAP5-10 ANAPC16 DNAH1 SLC35A5 TNFRSF11B HTATIP2 ZDBF2 IFIT1B RAB3A AMY2A
FANCD2 CNN1 CPB2 REG4 CCDC86 LRIT3 TNFAIP6 LGALS9C KLHDC7A TGFBR2 PEDS1 MMP13 FGFR4 UBALD2 CARD6 TTC21B IL15 DGUOK BLTP1 MUC22 TAS2R1 METTL1 PPP1R21 ATP10A RPUSD2
SLCO2B1 FAM174A SLC50A1 GRIA4 OR4C13 MGAT5B SFTPC TRIM51G SIGLEC10 SETSIP FGL2 ASB11 GNL1 YIF1A OGDH ANTXRL CCDC30 ATP1A4 CLN8 ZNF578 OR10H3 WDR82 CCR7 GOLGA6A LACTBL1
C1QTNF2 TEX50 GALNT17 CSNK1G2 TRIM49 UBAP1L CLEC12A COL10A1 LSP1 DST FGFBP2 APLP2 SLFNL1 MNDA COQ4 TRUB2 TAS2R10 ACTL7A OR1S1 THOC6 MPV17 PI3 SLC6A17 COL17A1 CDK15
ATAD3B OR56A5 MPZL3 KIF3B ZFHX3 VWA3A CDK16 DTD1 MORN3 IL33 RAB2B AASDHPPT EMC4 AURKC NDUFB4 RRM1 RFC3 SNPH PPP3R2 GOLGA8B MAGEA10 KRTAP8-1 USP17L2 LMOD3 PCSK6
LOXL2 INVS PROCR RAB11A SCGB2A2 REG1B TAAR2 ZNHIT1 ADH1A MINAR2 VTI1A AP4B1 FCRLB HINT3 IL32 DRAXIN OR2B11 C5AR2 BDKRB2 VGLL4 H1-7 SLITRK6 GPR152 CDX2 DCSTAMP
MRPL54 OR8S1 SNRPE ATP23 GMCL1 MAGEA9B KLHL38 TMEM102 DUSP21 PDLIM2 HBD CIMIP7 FAM216B EPC2 RPL26L1 KLHL40 ZNF470 LSMEM1 PDE4A SEC23B OR2H2 PATJ PSMA8 DHX40 PTPRA
KRTAP3-2 SPATC1 CEP164 ZPLD1 PLEKHM3 TNFRSF19 SLC41A3 SULT1A2 PLG RHOBTB2 LYPLA2 MAP9 UCN2 RBM22 BTNL2 ZCCHC7 SERTAD2 RHOBTB3 GJD3 PRAMEF1 SIGLEC11 NBDY SFTPB CCDC198 MAGIX
OR10K2 ZNF233 PPDPFL GZMM FETUB ITGB1 GIMAP4 OR10K1 FLG2 TAFAZZIN KRTAP6-1 CDK7 DENND1C INSIG1 KCNMB3 PRAMEF8 ZEB1 EFCAB3 SEPTIN4 NAALAD2 SATL1 HEATR4 TM2D1 SCG5 CFAP141
PCSK9 PRKD1 ABCA13 RGS21 DPY30 UQCRB SOD3 SNX20 SHQ1 ANK2 EGFL6 SLF2 WFDC11 RIMKLB SLC67A1 BTBD9 HS2ST1 IYD YPEL5 WDR26 ZAR1L ZNF627 SNTN MLH1 EPM2AIP1
RIMS1 SMARCD1 SPANXB1 GKN2 TMEM260 CLVS1 PTGFR ZNF439 ZBTB16 OR1L4 LHX4 POLR1B REP15 CIBAR1 ANXA9 ZNF778 F2RL2 GOLGA8H AKR1B10 TRAF1 NPEPPS CLDND1 RDH13 CRPPA TARBP2
GGPS1 KRT8 PSAPL1 RBM33-DT CATSPER3 LTV1 VWA7 PRDM2 STX19 DNMBP CD6 SBF2 CD86 BIN3 CSAG2 BMP6 THBS1 FAM20B CD37 APOBEC1 SLC35E4 MPP7 CD180 OR2L3 ZNF334
SLC22A16 PCDHA5 WFDC6 FIGNL1 KRTAP21-2 CTC1 TBC1D3 TBC1D3B GLYAT ARCN1 SFI1 STARD4 TAS2R39 SCGB1D2 SCYGR3 RYR1 ABRA SGCG CCSER2 NOL12 PPP1R27 H3-5 TPD52L1 GRIA3 HYLS1
NLGN3 CSDC2 BTN3A3 TMEM109 UVSSA RAB9B MMP27 ATP6V1F SDR42E1 PDE7B KRT28 SOAT2 CHRNB3 F8 SOD1 IVD PPEF2 NTRK1 IFNA17 LRRN3 FANCM RNASEH2A PAGE1 SLCO1B3 SLC22A9
NME2 STARD10 SMARCAD1 CFAP107 PROK1 GPATCH2L PPP2CB PCNX2 IGSF8 CD300LB GALNT12 TRIOBP CPXM2 ZBTB38 ZP4 DCAF4L2 TBC1D14 INO80B AKAP12 KRT6A OR4D1 CYP3A5 SGCA NRN1 ZNF460
SH2D1B PPM1A MPP3 IGFL3 CYP2A6 GSTA1 TAS2R38 SSTR2 ADORA2A ACY1 CLCN5 CORO1A IFNA4 TMEM198 ZNF501 RPAP3 SLC10A6 MYO1B ASPN ZNF567 ESRRB PALD1 RAG2 AKR1C8 MYO1G
SAMD13 EIF3I OAS1 CKLF TK2 MOGAT3 OR2C3 BBX IQCF6 MYLK3 OR10H1 FLII MCTP2 TIMP4 IL9 IL22 SP2 OR1S2 CHMP5 TIMM44 IGLL5 MYOCOS PTGES3L-AARSD1 PTGES3L RUNDC1
NDUFV2 ZBTB47 IL1A CAMSAP2 CRB3 IL3 CST8 MFAP2 FASLG UFC1 IL12RB2 SH3RF2 NIP7 CDR2L SMC4 IGFBP2 FGF5 RNASE9 OR13F1 ARHGAP10 HPGD TRIM43 DHFR2 OR4Q3 CLDN25
NDUFA6 CXCL11 ITFG2 SPAG11A AGXT ASPRV1 ADAM18 AHSP PTCH2 LDHC DMXL1 ZNF175 GPN1 ZFP2 RAPGEF6 PDE4D DACT1 CALHM6 DNAH8 PDE6H OR10A2 CD36 RUNDC3A ITGA2B CSAG1
CDCA3 LCE7A OR3A1 KDM4C CLEC4E TMEM17 CCDC59 METTL25 IKBKB HSPA13 CLEC2A SMIM5 LRPPRC FRMD4A TMEM42 CMC4 TAS2R30 MRPL40 HM13 CD63 CCDC167 ZNF232 LGI3 IL24 TSPAN15
OOSP4B TRIM26 RNF224 NTPCR CTSH MSR1 FAM241B MDM2 UBXN4 SFRP4 OR1D2 MRPL45 EIF4B PSMC1 MRC1 BNIPL MAGEA2B ZNF821 TMEM178A OR9A4 SMCR8 PLIN2 SPART RTF2 LHFPL5
BCL2L15 SNX12 ARK2N CD70 CERKL DDR2 SCGB1D1 SLC36A3 IFI44 NCOR1 SUV39H1 UGT1A7 NANOGP8 NFILZ APOD RO60 BBS2 EIF4EBP3 UBASH3A IFT43 SLC25A48 KRTAP19-8 SLC26A7 RFLNB UMOD
ZNRF2 WDR37 NT5DC4 ADAMTS12 SPRR2G NNT CMC1 YTHDF3 CES4A OR7G3 MINDY4B TAF11L6 SRRM1 KRT32 ZNF211 ANKRD37 ATP5MGL IKZF3 PPIAL4G PPIAL4H CCDC144A GDAP1L1 SLC16A9 RASSF3 LRRTM3
MYOF ABCF2 MRPL43 DMAC1 ABHD8 OR10A7 PHC3 TUBA3C CAMKK1 NMRAL1 LYZL4 GUCY2C PLOD3 KIAA0232 TMEM207 KRTAP21-1 LY9 OCIAD1 MBOAT4 SEPTIN2 CTNNA2 BCL2A1 JAKMIP2 RPL6 OR7D4
ZNF771 LY6D TRAF3IP2 MSTN SH2D2A MED30 DNAJB2 IFITM3 LRIT2 EIF4A3 CYP19A1 DENND6B HDAC11 MUC3B ANAPC7 TXNL1 TUBB3 TTBK1 ITM2C PFN2 CAV2 OR6P1 SELPLG RANBP2 ATG7
PLAC8 SLC51B AKAP4 NPNT OR6N1 CTIF CAPSL CTCF RAB9A CAPN3 LCE5A KIF4A TLDC2 SCPEP1 DDO CCDC172 PCDHA4 NOL6 LY6S RPA4 G3BP1 CCDC182 CASR DPYD LITAFD
OCM PWP1 PCDHGB4 FREY1 RPL19 CCDC32 OSGEP RNF32 ANKRD13A CPA6 NR1H3 TSLP FSD2 GPSM2 KIF1C-AS1 MMP1 C1GALT1 PRMT2 SRPK2 FBXO9 SCN2A PLCG2 METTL22 PPIAL4E SPTBN5
SLC16A5 SPTA1 ZNF587 ARL8B TAS2R5 ADCK5 SCAMP3 TSPYL4 SRSF8 APEX1 NSUN6 MC2R COL6A6 TYRP1 CCNB1IP1 PTEN GALNT9 TAF11L3 MTCL3 EIF3L ATF4 BPY2B BPY2 HMGCS2 OR1J4
TACR1 CAPN7 CCDC178 ZNF365 SERF1A SERF1B CD3D TCIM TBL1XR1 HIBCH ODAPH ANKRD12 ERVFRD-1 CSNK2A3 SPACA5B PLAC8L1 SCYGR4 DEFB116 CD47 EPAS1 MKRN2OS CROCC MTM1 OR4D11 NETO1
IL36R GGCX SLC23A1 C4BPA GALM KRTAP20-4 BEST2 ORM1 KCNE1 WNT16 TEKT1 GPR85 BCO1 HBE1 OR51B5 CFAP221 SPSB1 ADGRV1 BTBD18 IL17D KRT1 GIPC3 UBE2U GALNT5 DEFB109B
ZBTB18 TRIM46 ZNF474 ZNF282 NOX5 BPIFB1 REL TM9SF2 ZNF217 PCDHA10 EPN3 SLC8A1 MAPK1IP1L GFM1 OR13C9 RBBP6 RIOK1 AGO3 ATP13A3 ELF3 BICRA DYNC1H1 TACO1 CPE ANKS4B
DEFB118 CFAP73 GPR107 SUCLG2 OR4C16 MYO9B HAUS8 STRADB SYVN1 PPP1R37 CSF2 MKRN3 WASHC2A WASHC2C STXBP2 ACRV1 RIPOR1 LY6G6F-LY6G6D GFRAL FASTKD4 FFAR2 ZFPM2 TRIB3 SPAG5 NPIPB6
FOXO4 AGAP2 PSMD14 AKAP14 CLUH IRF5 TARP PIGU DHTKD1 PLEKHG6 NDUFC2-KCTD14 CHID1 PFAS IFNL2 ZNF285 APH1B SSX1 PACRGL DEFA5 HAT1 ERVW-1 DNAJC5G DIS3L NEIL3 OPN3
TRPV1 GOLGA6D GOLGA6B OR4D2 SELE VCY CD101 SCYGR7 OR6S1 CALHM5 PGAM4 NPM2 QTMAN TTYH2 BHMT TRIM13 AK2 CATSPERT OR5D13 ZNF441 P2RY2 OC90 KRT13 TAS2R50 RETN
TCEAL2 GSTK1 TACC1 SDR9C7 FURIN OR5T1 GPD1L TAS2R41 OR1Q1 NINJ2 PLA2G4C RAD51D NPFFR2 KRTCAP2 PLEKHG7 AKR1C2 PPP1R3F TUBB SPTBN4 TMEM81 TBC1D13 SLCO1B1 KRTAP20-1 GLOD5 TRIM22
UBE2A FDX2 RTN4R PKHD1 PMAIP1 WIPF2 UCHL5 PRRC2C IFNG RPS6KC1 PCDHGA5 PDPR DOT1L CLCA1 IDH1 TAF11L14 ATN1 SLC36A2 SPDYE13 OR2M3 TRABD2A OR12D1 SYT12 AP4S1 KCNAB1
ERAL1 DSG3 EIF4G1 FXR1 OR4Q2 YEATS4 H2BC6 TXLNG TBCCD1 SEMA3E TREM1 ELP3 HPS6 ST3GAL5 DUSP11 RAB3GAP1 ATG13 ASRGL1 ATP5F1E RAB40AL ECH1 PROZ IKZF4 AMIGO2 HPD
TAF1L TAFA4 THUMPD3 SRGAP2 SLC35B4 TRPS1 IPO9 TRMT61A INPP1 FERMT3 HCFC2 ATP10B SLC16A1 DCAF11 OTOGL THNSL1 STAP1 OR4F6 FAM167B SERPINA7 TNFSF15 FLNB DRC1 ATG9B AQP12A
HMHB1 OR13J1 HNMT OR2Y1 SLC20A1 ATOH8 GRAMD2B IGF2R ZBTB35 GPR32 FUT5 OTOA PRSS38 UCP3 YWHAZ ADTRP IGFLR1 PRP4K TRIM39 EEF1B2 NDUFS1 ZMYND12 PPCS OR14J1 MOB1B
LCE2D HTR6 AWAT1 TUBE1 CBLIF HBS1L PNPLA8 XAGE2 HMGB4 PSMD6 CA3 CELA3A SMU1 ALG1L2 PPP2R5D USP44 NDNF LYPD6B DCLRE1A NHLRC2 PABIR1 KDM4A MRPS17 PNRC1 ZCCHC4
STON1 CYP1B1 PQBP1 ZNF862 OR52D1 GADL1 UGT1A10 RPH3A SUPV3L1 SSU72L3 SIRPB1 RNF144B KRTAP10-7 STIL BANP SLC6A2 CCR5 RAB40A OR51E1 ROS1 CRTAM POLR1A PTTG2 NANOG LRRC18
TOR1B EXOSC5 KNL1 APELA BCL7A PRPF8 AZIN1 SMAP1 DPP7 SLC11A1 CTSE ADRA1A ARF5 MXI1 KRTAP3-1 RPS11 F2RL3 MUC1 PRR19 FABP1 TBC1D17 OR8G5 GNA11 MBNL1 CYGB
CD38 MYO1H PRXL2C ING3 TTLL10 OR5AK2 DEPTOR CD226 CCDC63 CYBB BCAS3 NOX1 PLBD2 SLC4A3 TRIM75 STK17A MED12 LRP1B LIMK1 SGSM1 DUT MTAP RSPO4 OR2G3 RNFT1
KRR1 TUBGCP6 OR4F29 OR4F21 OR4F16 SAP18 MANEAL HNRNPA3 SMIM9 SLC25A12 GP6 TAF9 EPX DNAJB6 AK6 RBM6 TMEM91 IRGC CCL25 GORASP1 WFDC13 COL3A1 TRDN SF3B6 OR10W1
SLC22A11 AKR7A2 GFM2 NSA2 STAT4 MYADM ZBP1 SYCE3 AQP9 TMEM87A SLFN14 GPRC5D PRR9 KCTD4 MIOS GRIN2B PALS1 METAP2 SH2D1A AADACL2 TMEM216 FCMR KCTD7 OXSM SULT1E1
